GO term: renal tubular secretion
Species: Macaca mulatta
Database: Gene Ontology annotations
Description: The elimination of substances from peritubular capillaries (or surrounding hemolymph in invertebrates) into the renal tubules to be incorporated subsequently into the urine. Substances that are secreted include organic anions, ammonia, potassium and drugs.
Identifier: GO:0097254
Parent terms: is a renal system process; is a excretion
Child terms with annotated genes: renal sodium excretion (1); renal potassium excretion (1); renal phosphate excretion (2); renal urate salt excretion (1)
Aspect: biological process
Evidence codes: IBA biological aspect of ancestor; IEA electronic annotation; ISS sequence or structural similarity

Genes annotated directly (3):
- SLC22A6 (solute carrier family 22 member 6): involved in, IBA; IEA; ISS
- ATP6V1B1 (ATPase H+ transporting V1 subunit B1): involved in, IEA
- ATP6V0A4 (ATPase H+ transporting V0 subunit a4): involved in, IEA

Further genes annotated to more specific terms (5):
ABCG2, CLN3, EDNRB, PTH, PTH1R
